Organism: Drosophila melanogaster
Source: FlyEnrichr library GO Biological Process 2018
Set type: genes annotated to a Gene Ontology biological process

Genes (71):
pAbp, Rox8, Rnp4F, CG4119, Cbp80, Hel25E, ncm, CG10466, cpo, Moca-cyp, CG42724, mRNA-cap, Prp3, c12, CG17768, CG13625, lost, Imp, LSm7, fand, ldbr, CG1622, Bx42, CG5986, CG9667,
ubl, CG10333, tbrd-1, CG44249, Rnmt, CG2063, trv, Spt5, beag, Prp8, CG8833, Spx, nito, crn, Prp18, CG17764, CG2021, CG17187, CG7747, Tango4, Cpsf5, sqd, ecd, tra, Usp39,
CG10907, LSm3, l(1)10Bb, LSm1, CG9344, mago, U4-U6-60K, BCAS2, Ssu72, Prp19, CG13197, Prp39, ymp, snf, caz, Srrm234, Aptx, U2A, spen, Mfap1, tsu

Set: mdlc
